Organism: Sus scrofa
Source: Gene Ontology annotations
Aspect: biological process
Evidence codes: IBA biological aspect of ancestor; IEA electronic annotation

Genes annotated directly (3):
- GPR37L1 (G protein-coupled receptor 37 like 1): involved in, IEA
- NPPA (natriuretic peptide A): involved in, IBA
- NPPB (natriuretic peptide B): involved in, IBA

Further genes annotated to more specific terms (3):
ADRB1, ADRB2, ADRB3

GO term: negative regulation of systemic arterial blood pressure
The process that reduces the force with which blood travels through the systemic arterial circulatory system.
Identifier: GO:0003085
Parent terms: is a negative regulation of blood pressure; part of regulation of systemic arterial blood pressure
Child terms with annotated genes: norepinephrine-epinephrine-mediated vasodilation involved in regulation of systemic arterial blood pressure (3)
